GO term: intracellular potassium ion homeostasis
Species: Saccharomyces cerevisiae S288C
Database: Gene Ontology annotations
Description: A homeostatic process involved in the maintenance of a steady state level of potassium ions within a cell.
Identifier: GO:0030007
Synonyms: cellular potassium ion homeostasis
Parent terms: is a intracellular monoatomic cation homeostasis; is a potassium ion homeostasis
Aspect: biological process
Evidence codes: IBA biological aspect of ancestor; IDA direct assay; IEA electronic annotation; IGI genetic interaction; IMP mutant phenotype

Genes annotated directly (6):
- TOK1 (Tok1p): involved in, IDA PMID:7651518; IMP PMID:7651518
- MDM38 (ribosome-binding protein MDM38): involved in, IMP PMID:15138253
- TRK1 (Trk1p): involved in, IDA PMID:3043197; IEA; IBA
- NHA1 (Nha1p): involved in, IMP PMID:16402204; IBA
- CRZ1 (DNA-binding transcription factor CRZ1): involved in, IDA PMID:20412803; IGI with CNB1 PMID:20412803; IMP PMID:20412803
- TRK2 (Trk2p): involved in, IDA PMID:2072919; IEA; IBA
